interleukin-27 receptor binding
Danio rerio, Gene Ontology annotations

Binding to an interleukin-27 receptor.

Identifier: GO:0045523
Parent terms: is a cytokine receptor binding
Aspect: molecular function
Evidence codes: IBA biological aspect of ancestor

Genes annotated directly (1):
- il12rb1 (interleukin 12 receptor subunit beta 1): enables, IBA
